Organism: Saccharomyces cerevisiae
Source: YeastEnrichr library PPI Hubs BioGRID 2018
Set type: interaction partners of the named gene

Genes (61):
- BFR1 (Bfr1p)
- BRE5 (Bre5p)
- BUD20 (Bud20p)
- CBF5 (pseudouridine synthase CBF5)
- DED81 (asparagine--tRNA ligase DED81)
- DHH1 (DExD/H-box ATP-dependent RNA helicase DHH1)
- DSN1 (MIND complex subunit DSN1)
- ECM29 (Ecm29p)
- ERG13 (hydroxymethylglutaryl-CoA synthase)
- FUN12 (translation initiation factor eIF5B)
- GIS2 (mRNA-binding translational activator GIS2)
- HCA4 (RNA-dependent ATPase HCA4)
- HEK2 (Hek2p)
- HHF1 (histone H4)
- HSP82 (Hsp90 family chaperone HSP82)
- IPP1 (inorganic diphosphatase IPP1)
- IRC20 (E3 ubiquitin-protein ligase IRC20)
- IXR1 (DNA-binding transcription repressor IXR1)
- LOC1 (Loc1p)
- LSM1 (Lsm1p)
- LSM3 (U4/U6-U5 snRNP complex subunit LSM3)
- MAK21 (RNA-binding ribosome biosynthesis protein MAK21)
- NAB2 (mRNA-binding protein NAB2)
- NAF1 (RNA-binding snoRNP assembly protein)
- NOP15 (rRNA-binding ribosome biosynthesis protein NOP15)
- NOP2 (rRNA (cytosine-C5-)-methyltransferase NOP2)
- ORC1 (origin recognition complex subunit 1)
- PAT1 (deadenylation-dependent mRNA-decapping factor PAT1)
- PSA1 (mannose-1-phosphate guanylyltransferase)
- PUF2 (Puf2p)
- PWP2 (snoRNA-binding rRNA-processing protein PWP2)
- REF2 (RNA-processing protein REF2)
- RIX7 (putative AAA family ATPase RIX7)
- RKR1 (ubiquitin-protein ligase RKR1)
- RLI1 (Fe-S cluster-binding ribosome biosynthesis protein)
- RLP7 (Rlp7p)
- RMP1 (Rmp1p)
- RPB3 (DNA-directed RNA polymerase II core subunit RPB3)
- RPF2 (rRNA-binding ribosome biosynthesis protein RPF2)
- RPL18A (60S ribosomal protein eL18 RPL18A)
- RPL2A (60S ribosomal protein uL2 RPL2A)
- RQC1 (Rqc1p)
- RRP17 (rRNA-processing protein RRP17)
- RVB1 (RuvB family ATP-dependent DNA helicase pontin)
- RVB2 (RuvB family ATP-dependent DNA helicase reptin)
- SAM50 (SAM complex subunit SAM50)
- SBP1 (Sbp1p)
- SLF1 (Slf1p)
- SMC3 (cohesin subunit SMC3)
- SPB4 (ATP-dependent RNA helicase SPB4)
- SRO9 (Sro9p)
- SSA1 (Hsp70 family ATPase SSA1)
- SSB2 (Hsp70 family ATPase SSB2)
- SUP35 (translation termination factor GTPase eRF3)
- TIF6 (translation initiation factor 6)
- TMA108 (Tma108p)
- TOM1 (E3 ubiquitin-protein ligase TOM1)
- UBP10 (ubiquitin-specific protease UBP10)
- UBP3 (mRNA-binding ubiquitin-specific protease UBP3)
- VAM6 (Vam6p)
- YGR130C (uncharacterized protein)

Set: RPL13B
